telencephalon cell migration
Bos taurus, Gene Ontology annotations

The orderly movement of a cell from one site to another at least one of which is located in the telencephalon.

Identifier: GO:0022029
Parent terms: is a forebrain cell migration; part of telencephalon development
Child terms with annotated genes: cerebral cortex cell migration (13); tangential migration from the subventricular zone to the olfactory bulb (1); telencephalon glial cell migration (8)
Aspect: biological process
Evidence codes: IEA electronic annotation; ISS sequence or structural similarity

Genes annotated directly (2):
- FOXB1 (forkhead box B1): involved in, ISS; IEA
- SLIT2 (slit guidance ligand 2): involved in, IEA

Further genes annotated to more specific terms (14):
- ADGRG1 (adhesion G protein-coupled receptor G1)
- CDK5R1 (cyclin dependent kinase 5 regulatory subunit 1)
- DAB2IP (DAB2 interacting protein)
- DIXDC1 (DIX domain containing 1)
- EFHC1 (EF-hand domain containing 1)
- HTR6 (5-hydroxytryptamine receptor 6)
- LAMB1 (laminin subunit beta 1)
- LRRK2 (leucine rich repeat kinase 2)
- MBOAT7 (membrane bound O-acyltransferase domain containing 7)
- NDEL1 (nudE neurodevelopment protein 1 like 1)
- RELN (reelin)
- RTN4 (reticulon 4)
- SRGAP2 (SLIT-ROBO Rho GTPase activating protein 2)
- SUN2 (Sad1 and UNC84 domain containing 2)
